# hereditary sensory and autonomic neuropathy type 5

Organism: Homo sapiens
Source: Rat Genome Database disease ontology annotations
Evidence codes: IAGP association of genotype and phenotype

A hereditary sensory and autonomic neuropathy characterized by impaired pain and thermal perception in the extremities and selective reduction in small myelinated fibers that has material basis in homozygous mutation in the NGF gene on chromosome 1p13.

Genes annotated directly (2):
- NGF (nerve growth factor): IAGP from OMIM; IAGP from ClinVar PMID:28492532
- SCN11A (sodium voltage-gated channel alpha subunit 11): IAGP from ClinVar PMID:24207120

Identifier: DOID:0070145
Synonyms: congenital sensory neuropathy with selective loss of small myelinated fibers; hereditary sensory and autonomic neuropathy, type V; hereditary sensory autonomic neuropathy, type 5; HSAN 5; HSAN5; HSAN Type V
Parent terms: is a hereditary sensory and autonomic neuropathy; is a autosomal recessive disease; is a Congenital Pain Insensitivity
